Phenotype: Heterotropia
Species: Homo sapiens
Database: Human Phenotype Ontology gene annotations
Description: Manifest deviation of the visual axes not controlled by fusion.
Identifier: HP:0032012
Parent terms: is a Strabismus
Child terms with annotated genes: Esotropia (219); Exotropia (131); Hypotropia (3); Hypertropia (4)
Further genes annotated only to more specific terms: 302

Genes with this phenotype in their diseases (2):
- CHD8 (chromodomain helicase DNA binding protein 8): intellectual developmental disorder with autism and macrocephaly (OMIM:615032, 2/12)
- ABCC9 (ATP binding cassette subfamily C member 9): intellectual disability and myopathy syndrome (OMIM:619719, 1/6)
